LEF1 (Homo sapiens): relations recorded in MSigDB transcription factor motif sets

LEF1 controls expression of A1CF; A2M; AAMDC; AARS2; ABCC13; ABCC5; ABCD1; ABCD2; ABCF2; ABHD2; ABI1; ABI3BP; ABL1; ABLIM1; ABR; ACACA; ACAP2; ACIN1; ACKR3; ACMSD; ACO2; ACSL3; ACSL5; ACSS3; ACTB.
LEF1 controls expression of ACTL6A; ACTMAP; ACTR1A; ACTR3; ACVR1B; ACVR2A; ACVR2B; ACY1; ADAM12; ADAM19; ADAM9; ADAMTS12; ADAMTS19; ADAMTS4; ADAMTS5; ADAMTS9; ADAMTSL1; ADCYAP1; ADD3; ADGRA2; ADGRB2; ADGRD1; ADGRL2; ADGRL3; ADISSP.
LEF1 controls expression of ADNP; ADORA1; ADPGK; ADRB2; ADRM1; ADSS2; AFAP1; AFDN; AFF3; AFF4; AGBL5; AGFG2; AGK; AGO1; AGO2; AGPAT1; AGPAT4; AGXT2; AHCYL1; AHNAK; AIF1L; AIFM3; AJUBA; AK9; AKAP1.
LEF1 controls expression of AKAP11; AKAP12; AKAP2; AKAP7; AKAP9; AKIRIN1; AKIRIN2; AKT2; AKT3; AKTIP; ALCAM; ALDH6A1; ALG14; ALS2; ALS2CL; AMBN; AMER1; AMER2; AMER3; AMMECR1; AMMECR1L; AMOTL1; AMPD3; ANGPT1; ANGPT2.
LEF1 controls expression of ANGPTL2; ANGPTL7; ANK2; ANK3; ANKFN1; ANKH; ANKMY2; ANKRD10; ANKRD12; ANKRD13B; ANKRD28; ANKS1B; ANO4; ANP32A; ANXA3; ANXA6; AOC2; AP1AR; AP1G2; AP1S2; AP2B1; AP3B2; AP4B1; AP4M1; APBB2.
LEF1 controls expression of APC2; APEX1; APOD; APOO; APP; AQP1; AQP4; AQP4-AS1; AR; AREL1; ARFGEF1; ARFIP2; ARHGAP12; ARHGAP20; ARHGAP24; ARHGAP36; ARHGAP6; ARHGEF19; ARHGEF2; ARHGEF38; ARHGEF4; ARHGEF6; ARHGEF7; ARID1A; ARID5A.
LEF1 controls expression of ARIH1; ARK2N; ARL14EP; ARL3; ARL4A; ARL4C; ARL5B; ARL6IP1; ARMC12; ARMCX2; ARMH3; ARNT; ARPP19; ARPP21; ARRB2; ARRDC3; ARX; ASAP2; ASB12; ASB13; ASCL4; ASPH; ASS1; ASTN1; ASTN2.
LEF1 controls expression of ATAD5; ATCAY; ATF4; ATF7; ATN1; ATOH1; ATOH7; ATOH8; ATOSB; ATP13A4; ATP1A3; ATP1B1; ATP1B2; ATP1B3; ATP2C1; ATP5MC3; ATP6V0A1; ATP8A1; ATR; ATRNL1; ATRX; ATXN7L2; AURKA; AXIN2 [PMID 11809808, 11809809, 11940574, 17923689, 19571879]; B2M.
LEF1 controls expression of B3GALT2; B3GNT5; BABAM2; BACE1; BACH1; BACH2; BAG2; BAG6; BAHD1; BARHL2; BARX1; BARX2; BASP1; BAZ1A; BAZ2A; BBOX1; BBX; BCAR3; BCHE; BCL11A; BCL11B; BCL2L1; BCL2L11; BCL6; BCL7C.
LEF1 controls expression of BCL9; BCL9L; BDNF; BEND7; BEST3; BET1; BFSP2; BGN; BHLHE40; BIK; BIN3; BIN3-IT1; BLID; BMI1; BMP1; BMP7; BMPR1B; BMPR2; BMX; BNC2; BNIP2; BNIP3; BNIP3L; BOK; BPIFB3.
LEF1 controls expression of BPTF; BRAF; BRCA2; BRD8; BRSK2; BSCL2; BSND; BTBD3; BTBD9; BTF3; BTG2; BTN2A1; BTN2A3P; BTRC; BUD31; BZW1; BZW2; C12orf42; C14orf119; C14orf132; C16orf74; C19orf73; C1QTNF1; C1QTNF4; C1QTNF6.
LEF1 controls expression of C1QTNF7; C1S; C1orf43; C1orf54; C22orf31; C3orf36; C5orf24; C7orf33; C8A; C9; CA12; CA14; CA4; CA9; CAB39; CAB39L; CABP7; CACFD1; CACNA1E; CACNA1G [PMID 20371816]; CACNA2D1; CACNA2D2; CACNA2D3; CACNB2; CADPS.
LEF1 controls expression of CALCR; CALD1; CALHM5; CALM2; CALM3; CAP1; CAPN6; CAPRIN1; CARD10; CARF; CASK; CASKIN2; CASP2; CASP8; CASQ1; CASZ1; CAVIN2; CBFA2T2; CBFB; CBL; CBLN1; CBLN4; CBX3; CBX8; CBY2.
LEF1 controls expression of CCAR2; CCDC120; CCDC149; CCDC18; CCDC186; CCDC22; CCDC34; CCDC47; CCDC50; CCDC71; CCDC71L; CCDC80; CCDC90B; CCDC91; CCDC92; CCDC9B; CCL25; CCM2L; CCN1; CCND1 [PMID 7559524, 9671490, 10201372, 10318916, 10500157, 11243864 and 12 more]; CCNE2; CCNG2; CCNJ; CCNJL; CCNL1.
LEF1 controls expression of CCNL2; CCNT1; CCR1; CCR7; CCSER2; CCT2; CD160; CD200; CD226; CD247; CD27; CD274; CD2BP2; CD36; CD3D; CD40LG; CD74; CD96; CD99L2; CDAN1; CDC14A; CDC25A; CDC25B; CDC25C; CDC37L1.
LEF1 controls expression of CDC42; CDC42BPB; CDC42EP3; CDC42EP4; CDC42SE1; CDCA3; CDH11; CDH12; CDH13; CDH2; CDH3; CDH5; CDH6; CDH9; CDHR3; CDIN1; CDK1; CDK12; CDK15; CDK17; CDK5R1; CDK6; CDKN1C; CDKN3; CDO1.
LEF1 controls expression of CDON; CDR2L; CDX1 [PMID 15143193]; CDX2; CDX4 [PMID 16309666]; CDYL; CELA1; CELF1; CELF3; CELF4; CEMIP2; CENPF; CEP350; CEP41; CEP57; CEP97; CEPT1; CERS1; CERS6; CFAP65; CFAP68; CFB; CFHR3; CFHR5; CFL2.
LEF1 controls expression of CGN; CGNL1; CGRRF1; CHAD; CHCHD7; CHD1; CHD2; CHGA; CHIC2; CHL1; CHMP1B; CHMP4B; CHMP7; CHN2; CHODL; CHPF; CHRDL1; CHRM1; CHRNA1; CHRNA9; CHST10; CIAO2A; CILK1; CISH; CITED2.
LEF1 controls expression of CKAP4; CKB; CKMT1A; CKMT1B; CLASP1; CLC; CLCN2; CLCN5; CLCNKA; CLDN15; CLDN17; CLDN4; CLDN6; CLEC4D; CLIC6; CLINT1; CLN5; CLSTN2; CLTC; CLUH; CLVS1; CMAS; CMIP; CMPK1; CMTM2.
LEF1 controls expression of CMTM5; CMTM8; CMYA5; CNGB3; CNIH2; CNKSR2; CNMD; CNN3; CNOT4; CNOT7; CNP; CNR1; CNR2; CNTF; CNTFR; CNTLN; CNTN2; CNTN4; CNTN6; COL11A1; COL11A2; COL12A1; COL13A1; COL15A1; COL17A1.
LEF1 controls expression of COL18A1; COL1A1; COL22A1; COL26A1; COL2A1; COL3A1; COL5A1; COL5A3; COL9A1; COL9A2; COLCA1; COLQ; COMMD2; COMMD3; CORO1C; COX11; COX20; COX7B; CPA2; CPB1; CPNE1; CPNE4; CPS1; CRADD; CRAMP1.
LEF1 controls expression of CREB3L2; CREB5; CREM; CRH; CRIM1; CRIP2; CRKL; CRLF1; CRLS1; CRMP1; CRYBG2; CRYGD; CS; CSDE1; CSMD3; CSNK1A1L; CSNK1E; CSNK1G3; CSNK2A1; CSRNP3; CSRP3; CST8; CSTF1; CSTL1; CTCF.
LEF1 controls expression of CTDSP1; CTHRC1; CTLA4; CTNNA2; CTNNB1; CTNNBIP1; CTNND1; CTR9; CTSC; CTTNBP2NL; CUBN; CUL1; CUTA; CXCR4; CXCR5; CXXC4; CXXC5; CXorf58; CYB561D1; CYB5D2; CYFIP1; CYFIP2; CYGB; CYP19A1; CYP1B1.
LEF1 controls expression of CYP2E1; CYTH3; CYTOR; DAB2IP; DACH1; DACT1; DAO; DAPK1; DARS1; DBP; DCAF7; DCHS1; DCLK2; DCLRE1B; DCN; DCT [PMID 1537333, 1537334, 8306979, 12032083, 12048204, 12753399 and 4 more]; DCTN3; DCUN1D3; DCUN1D4; DCX; DDA1; DDC; DDIT4; DDR1; DDR2.
LEF1 controls expression of DDX17; DDX31; DDX39B; DDX42; DDX5; DENND2B; DENND4A; DES; DGAT2; DGKA; DGKB; DGKH; DGKZ; DHCR24; DHRS11; DHRS9; DHX30; DHX40; DHX57; DHX9; DIO2; DIPK2A; DKK1; DKK2; DLC1.
LEF1 controls expression of DLG3; DLGAP4; DLL1 [PMID 25420914]; DLL3; DLL4; DLX1; DLX5; DMD; DMP1; DMXL1; DNAI1; DNAJA1; DNAJA2; DNAJB13; DNAJB4; DNAJB5; DNAJC14; DNAJC22; DNAJC7; DNMT3A; DNMT3B; DNTTIP1; DOCK11; DOCK3; DOCK4.
LEF1 controls expression of DOCK7; DOK1; DOK6; DOP1A; DPF1; DPF2; DPF3; DPH2; DPH5; DPYD; DPYSL2; DPYSL3; DPYSL4; DPYSL5; DQX1; DRAM2; DSCAM; DSG1; DSG2; DSG3; DSG4; DST; DTNA; DUSP1; DUSP10.
LEF1 controls expression of DUSP15; DUSP4; DUSP7; DYNC1H1; DYNC1I2; DYNC1LI1; DYNC2I2; DYNLT1; DYRK3; EBAG9; EBF2; ECEL1; ECM2; EDA; EDAR; EDDM3A; EDDM3B; EDEM3; EDN3; EED; EEF1A1; EEF1G; EEPD1; EFNA1; EFNA4.
LEF1 controls expression of EFNA5; EFNB1; EFNB2; EFNB3; EGFL6; EGFLAM; EGLN2; EGR3; EHBP1; EHD1; EIF1AX; EIF1B; EIF4A2; EIF4E; EIF4EBP2; EIF4EBP3; EIF4G1; EIF4G2; EIF5; ELAVL1; ELAVL2; ELAVL3; ELAVL4; ELF5; ELK3.
LEF1 controls expression of ELMO1; ELMO2; ELOVL1; ELOVL4; EMC6; EMG1; EMID1; EML4; EMP1; EN1; EN2; ENAM; ENGASE; ENHO; ENOPH1; ENOX2; ENPP1; ENPP2; ENPP5; ENTPD7; EOMES; EPB41L4A-AS1; EPC1; EPHA2; EPHA7.
LEF1 controls expression of EPHB2; EPHB3; EPS15L1; EPS8; ERAS; ERBB3; ERBB4; ERBIN; ERC1; ERG; ERP27; ESM1; ESRP2; ESRRB; ESRRG; ETS1; ETV1; ETV4; ETV5; ETV6; EVA1A; EXD2; EXOC6; EXTL2; EYA1.
LEF1 controls expression of EYA2; EYA3; EYA4; EZH2; F11; F11R; F2; F2R; FABP4; FAM110A; FAM110B; FAM110D; FAM13C; FAM193B; FAM20C; FAM210A; FAM219A; FAM32A; FAM53C; FAM76B; FAM81A; FAM83H; FAM89B; FAM91A1; FANCD2OS.
LEF1 controls expression of FAP; FAR2; FARP1; FAT1; FAT2; FAXC; FBLN1; FBP2; FBXL14; FBXO11; FBXO28; FBXO31; FBXO32; FBXW11; FBXW4; FBXW7; FBXW9; FCF1; FCHSD2; FECH; FEM1C; FER1L6-AS1; FERD3L; FES; FEZF2.
LEF1 controls expression of FGD4; FGF10; FGF14; FGF17; FGF18; FGF19; FGF20; FGF9; FGFR3; FGGY; FHL1; FHL3; FIBCD1; FIGN; FILIP1; FIZ1; FJX1; FKBP10; FKBP11; FKBP5; FKBP9P1; FLRT1; FLRT3; FMOD; FMR1.
LEF1 controls expression of FNBP1L; FOS; FOXA1; FOXA2; FOXB1; FOXD3; FOXF2; FOXN3; FOXO3; FOXP1; FOXP2; FOXP4; FRA10AC1; FRAS1; FRMD5; FRMD6; FRY; FSBP; FSD1L; FSIP2; FST; FSTL5; FTL; FUS; FUT8.
LEF1 controls expression of FXR2; FXYD6; FYN; FZD1; FZD10; FZD7; G2E3; G3BP1; G6PC1; GAB2; GABARAP; GABPB2; GAD1; GADD45A; GALK2; GALNT17; GANAB; GAP43; GAPDH; GARIN2; GARIN3; GARIN4; GAS7; GASK1B; GATA2.
LEF1 controls expression of GBE1; GBF1; GBX2; GC; GCA; GCH1; GCNT2; GCOM1; GDAP1L1; GDAP2; GDF1; GDNF; GDPD1; GDPD2; GET4; GFOD2; GFPT1; GFPT2; GFRA1; GGN; GIGYF2; GIT1; GJA1; GJB1; GJB6.
LEF1 controls expression of GJD2; GLI1; GLI2; GLIPR2; GLIS3; GLRA2; GLRX; GLRX2; GLUD1; GLYR1; GMCL2; GMIP; GMPR2; GNA12; GNA13; GNAT1; GNB1L; GNG11; GNG3; GNG8; GNL3; GOLGA1; GOLGB1; GOLM1; GOLPH3L.
LEF1 controls expression of GPAT4; GPBP1; GPC3; GPC4; GPC5; GPC6; GPHB5; GPM6A; GPM6B; GPR12; GPR137B; GPR151; GPR161; GPR52; GPR85; GPRC5B; GPRC5C; GPS2; GPX2; GRAP; GRAP2; GREB1L; GRHL2; GRIA1; GRIA3.
LEF1 controls expression of GRID2; GRIK2; GRIK3; GRIN1; GRIN2B; GRIN2D; GRK2; GRK5; GRM2; GRM3; GSDMA; GSE1; GSK3B; GSN; GSS; GSTCD; GSTK1; GSX1; GTF2A1; GTF2A1L; GTF2A2; GTF2I; GTF3C1; GTF3C4; GTPBP2.
LEF1 controls expression of GTSF1; GUCY2F; GYS2; H1-0; H3-3B; HABP2; HACD3; HADH; HAL; HAND1; HAPLN1; HAS2; HAS3; HBP1; HCAR2; HCFC2; HCRT; HCRTR2; HDAC2; HDGF; HECTD1; HEPACAM; HERC1; HERPUD1; HES6.
LEF1 controls expression of HEXIM1; HEY1; HEY2; HFM1; HIBADH; HIC2; HID1; HIF3A; HIP1; HIRA; HIVEP1; HLTF; HMBOX1; HMCN1; HMGA1; HMGA2; HMGB1; HMGCS1; HMGN5; HMGXB4; HMX1; HNF1A; HNF1B; HNRNPA0; HNRNPA2B1.
LEF1 controls expression of HNRNPAB; HNRNPC; HNRNPDL; HNRNPH3; HNRNPK; HNRNPM; HNRNPR; HOMER2; HOMEZ; HOOK3; HOXA10; HOXA11; HOXA13; HOXA2; HOXA3; HOXA4; HOXA5; HOXA7; HOXA9; HOXB1; HOXB2; HOXB3; HOXB4; HOXB5; HOXB6.
LEF1 controls expression of HOXB7; HOXB9; HOXC10; HOXC11; HOXC4; HOXC5; HOXC6; HOXC8; HOXD10; HOXD12; HOXD13; HOXD3; HOXD4; HOXD9; HPCAL1; HPSE2; HR; HS6ST1; HS6ST2; HS6ST3; HSCB; HSD11B1; HSD11B2; HSD17B14; HSD17B8.
LEF1 controls expression of HSF2; HSF4; HSP90AB1; HSP90B1; HSPA12B; HSPH1; HTN1; HTR2B; HYAL2; ICA1; IDH3G; IGDCC3; IGF1R; IGF2BP1; IGF2R; IGFBP6; IGFL3; IGSF11; IGSF21; IKZF2; IKZF3; IKZF4; IL10; IL10RA; IL13RA1.
LEF1 controls expression of IL17RE; IL18R1; IL18RAP; IL19; IL1RAPL1; IL1RL1; IL2; IL20; IL21; IL22; IL31RA; IL4; IL6; ILF3; ILRUN; INA; INAVA; ING4; INHA; INHBA; INHBB; INO80; INPP4A; INSM1; INTS9.
LEF1 controls expression of INVS; IP6K2; IPO11; IPO9; IQGAP3; IRAG1; IREB2; IRF9; IRS4; IRX5; ISCA2; ISL1 [PMID 17123592]; ISOC1; ITGA1; ITGA2; ITGAM; ITGB5; ITGB6; ITGB8; ITK; ITPR3; ITSN2; IVNS1ABP; IZUMO1; JADE1.
LEF1 controls expression of JADE2; JAG1; JAM3; JDP2; JMJD1C; JOSD1; JPH2; JPT1; JUND; KANSL3; KAT14; KAT6A; KAT7; KATNAL1; KATNBL1; KBTBD12; KBTBD2; KBTBD4; KCMF1; KCNB2; KCND2; KCNE4; KCNH5; KCNH8; KCNIP4 [PMID 17709391].
LEF1 controls expression of KCNJ1; KCNJ13; KCNJ14; KCNJ15; KCNJ2; KCNK10; KCNK18; KCNK4; KCNQ1DN; KCNS3; KCTD12; KCTD15; KCTD4; KCTD6; KDM3A; KDM3B; KDM6A; KERA; KHDRBS1; KHDRBS2; KIF1B; KIF20A; KIF21A; KIF24; KIF2A.
LEF1 controls expression of KIF3A; KIF3C; KIF4A; KIF5A; KIRREL1; KIT; KITLG; KIZ; KLF12; KLF13; KLF3; KLF3-AS1; KLF7; KLF8; KLHDC10; KLHDC2; KLHDC7A; KLHDC8A; KLHL24; KLHL34; KLHL36; KLHL4; KLHL5; KLHL6; KLHL7.
LEF1 controls expression of KLK12; KMT2B; KMT2C; KMT2D; KMT2E; KPNB1; KRAS; KRT1 [PMID 11445543, 12646922]; KRT23; KRT32; KRT33A; KRT33B; KRT35; KRT36; KRT81; KRT83; KRT85; KRTAP13-2; KRTAP15-1; KRTAP17-1; KRTAP19-2; KRTAP19-6; KRTAP23-1; KRTCAP2; KTN1.
LEF1 controls expression of KY; KYNU; L1CAM; LALBA; LAMA3; LAMA4; LAMB2; LAMB3; LAMP2; LAMP5; LANCL3; LAPTM4B; LARGE2; LASP1; LBX1; LCOR; LDB1; LDB2; LDOC1; LEMD1; LENEP; LEPROTL1; LETM2; LGALSL; LGI3.
LEF1 controls expression of LHX1; LHX2; LHX4; LHX5; LHX6; LHX9; LIFR; LIMK2; LIN28A; LINC00310; LINC00311; LINC00518; LINC00597; LINC00670; LINC01101; LINC01138; LINC01465; LINC01559; LINC01565; LINC02915; LINC03040; LINC03042; LINC03122; LINC03124; LINGO1.
LEF1 controls expression of LIX1; LIX1L; LLGL1; LMF1; LMNB1; LMO1; LMO3; LMO4; LMO7; LOX; LOXL3; LPAR1; LPCAT3; LRAT; LRATD1; LRCH2; LRMDA; LRP1; LRP2; LRP3; LRP5; LRP6; LRP8; LRRC1; LRRC17.
LEF1 controls expression of LRRC2; LRRC20; LRRC3B; LRRC49; LRRN1; LRRN2; LRRN3; LRRTM1; LRRTM3; LSM1; LSR; LTBP3; LTF; LUC7L; LUC7L3; LY6G6E; LYG2; LYPD6; LYSMD1; LYVE1; LZTS2; MAB21L1; MACO1; MACROH2A1; MACROH2A2.
LEF1 controls expression of MAF; MAFA; MAFB; MAFF; MAG; MAGED2; MAGI1; MALL; MAML3; MANEA; MANSC1; MAOB; MAP1B; MAP2; MAP2K6; MAP3K11; MAP3K13; MAP3K14; MAP3K20; MAP3K5; MAP4K3; MAP4K4; MAP4K5; MAPK10; MAPK11.
LEF1 controls expression of MAPK1IP1L; MAPK6; MAPRE1; MAPT; MARCHF10; MARCHF3; MARCHF6; MARCKS; MARCKSL1; MASP1; MAST1; MAT2A; MAZ; MBNL1; MBNL2; MBP; MBTD1; MCC; MCF2; MCF2L; MCM7; MCTS1; MCUB; MDK; MDM1.
LEF1 controls expression of MECOM; MED12L; MED13; MED26; MED27; MEF2C; MEF2D; MEGF10; MEIS1; MEIS2; MEOX1; MEOX2; MEP1A; MEPCE; MESP1; METTL9; MEX3B; MEX3C; MEX3D; MFAP2; MFN2; MFSD14A; MIDEAS; MINDY1; MIOS.
LEF1 controls expression of MIR17HG; MIR22HG; MIR503HG; MIR9-1HG; MISP; MITF [PMID 10747853, 10942418, 10982026, 18281284, 18786412, 19403660 and 8 more]; MKRN1; MKRN3; MLLT11; MLLT6; MLXIP; MMD; MME; MMP1; MMP14; MMP16; MMP21; MMRN2; MN1; MNAT1; MND1; MOAP1; MON1A; MORC3; MORC4.
LEF1 controls expression of MORF4; MORF4L2; MORN2; MORN4; MOSPD1; MOV10; MPLKIP; MPP2; MPPE1; MPPED2; MPRIP; MPZ; MPZL1; MRPL1; MRPL14; MRPL40; MRPS18B; MSI2; MSTN; MSX1; MT-CO1; MT-ND2; MT2A; MTA2; MTF2.
LEF1 controls expression of MTFR1; MTRF1L; MTUS1; MTX1; MXI1; MYB; MYCBP; MYCL; MYEF2; MYF5; MYF6; MYH10; MYH14; MYH2; MYH4; MYH8; MYL1; MYL3; MYL6B; MYO10; MYOF; MYOT; MYT1; NAALADL2; NARF.
LEF1 controls expression of NARS2; NAT8L; NAV1; NAV2; NAV3; NBEA; NBL1; NCALD; NCAN; NCBP3; NCDN; NCKAP5; NCOA5; NDC1; NDFIP1; NDP; NDRG2; NDST2; NDST3; NDUFA13; NDUFC2; NDUFS2; NDUFS3; NECTIN2; NECTIN4.
LEF1 controls expression of NEDD4; NEDD4L; NEDD8; NEDD9; NEFM; NEK7; NEO1; NEUROD1; NEUROD2; NEUROD4; NEUROD6; NEUROG1; NEUROG2; NEUROG3; NEXN; NFATC3; NFATC4; NFE2; NFE2L1; NFIB; NFIL3; NFIX; NFYA; NFYB; NHLH2.
LEF1 controls expression of NID2; NIN; NINJ2; NIPAL2; NIPAL3; NIPSNAP1; NISCH; NKAIN2; NKAIN3; NKD1; NKIRAS2; NKX2-1; NKX2-2; NKX2-3; NKX2-8; NKX6-1; NKX6-3; NLK; NLN; NMB; NMRK1; NNAT; NOG; NOL4; NONO.
LEF1 controls expression of NOSIP; NOTCH1; NOTCH2; NOTCH2NLA; NOTCH3; NPAT; NPBWR1; NPC2; NPEPPS; NPPA; NPR3; NPSR1; NPVF; NR1D1; NR2E1; NR2F1; NR2F2; NR6A1; NRAS; NRCAM; NREP; NRG1; NRIP3; NRK; NRP2.
LEF1 controls expression of NRXN1; NSD1; NSD3; NSG1; NSL1; NSMCE1; NT5C1B; NTF3; NTMT1; NTN1; NTS; NUDCD1; NUDT3; NUFIP2; NUMB; NUMBL; NUP107; NUP98; NUSAP1; NXF1; NXN; NXPH1; NXPH3; NYAP1; OARD1.
LEF1 controls expression of OAZ2; ODC1; ODF2; OFCC1; OGA; OGG1; OGT; OIP5; OLAH; OLFM4; OLFML3; OMD; OMG; ONECUT2; OPCML; OPHN1; OPN1SW; OR10A5; ORMDL3; OSBPL2; OSBPL6; OSBPL8; OSGEP; OSR1; OSTF1.
LEF1 controls expression of OTC; OTP; OTUD5; OTX1; OTX2; OVOL1; OVOL2; OXCT1; P2RX7; P2RY2; P3H4; PABIR1; PACS1; PACSIN3; PAIP1; PAIP2; PAK1; PAK1IP1; PAK4; PAK5; PALM; PALM2; PALS1; PALS2; PAM.
LEF1 controls expression of PANK1; PANK2; PANK3; PANX3; PAPLN; PAQR4; PAQR9; PARP11; PARP8; PART1; PARVB; PATZ1; PAX2; PAX3; PAX6; PBRM1; PBX2; PBX3; PCBP1; PCBP4; PCDH1; PCDH11X; PCDH11Y; PCDH17; PCDH18.
LEF1 controls expression of PCDH7; PCDH8; PCDH9; PCDHA10; PCDHAC2; PCDHGA11; PCDHGA4; PCDHGC3; PCF11; PCGF2; PCGF5; PCIF1; PCK2; PCM1; PCNA; PCNX1; PCNX2; PCSK1; PCSK2; PCTP; PCYT1B; PCYT2; PDC; PDCD10; PDCD4.
LEF1 controls expression of PDE10A; PDE11A; PDE4D; PDE7A; PDGFA; PDGFC; PDGFRA; PDLIM1; PDPN; PDS5A; PDYN; PDZRN4; PELO; PER1; PET117; PEX13; PFKFB3; PFKFB4; PFN1; PFN2; PGAP1; PGAP2; PGBD4; PGF; PGPEP1.
LEF1 controls expression of PHACTR3; PHB2; PHC1; PHC2; PHF12; PHF13; PHF21A; PHF5A; PHLDA3; PHOX2B; PHTF1; PHYHIP; PICALM; PID1; PIGV; PIK3CD; PIK3CG; PIK3R1; PIK3R3; PIK3R5; PIM1; PIM2; PIP4P2; PIP5K1A; PIPOX.
LEF1 controls expression of PITPNC1; PITX2 [PMID 12464179]; PKHD1L1; PKIA; PKN1; PKN2; PKN3; PLA2G3; PLA2G4A; PLA2G4B; PLA2G4D; PLAC1; PLAG1; PLAGL2; PLCB3; PLCG1; PLEC; PLEKHA5; PLEKHG2; PLK2; PLOD2; PLP1; PLPPR1; PLSCR1; PLSCR3.
LEF1 controls expression of PLXNA3; PLXNB3; PLXNC1; PLXND1; PMEPA1; PMP2; PNN; PNRC1; PNRC2; POFUT1; POGK; POGLUT1; POLD1; POLD4; POLR2A; POLR2C; POLR2M; PORCN; POU1F1; POU2AF1; POU3F3; POU3F4; POU4F1; POU4F3; POU5F1.
LEF1 controls expression of PPAN; PPARG; PPARGC1A; PPFIA3; PPM1K; PPM1L; PPM1N; PPME1; PPP1CB; PPP1R10; PPP1R12A; PPP1R16B; PPP1R1B; PPP1R9B; PPP2R2B; PPP2R3A; PPP2R3C; PPP2R5C; PPP4R1; PPP4R2; PRCP; PRDM1; PRDM13; PRDM2; PRDX4.
LEF1 controls expression of PRELID1; PREX2; PRICKLE2; PRICKLE3; PRKAG1; PRKAR2B; PRKCB; PRKRIP1; PRM3; PRMT3; PRMT8; PROK2; PROSER1; PROX1; PRPF6; PRR11; PRR14; PRR14L; PRRC2A; PRRG1; PRRG2; PRRT3; PRRX1; PRSS33; PRTFDC1.
LEF1 controls expression of PRUNE1; PSD; PSD3; PSIP1; PSMA5; PSMB4; PSMB5; PSMC6; PSMD11; PSMD2; PSME3; PSME3IP1; PSME4; PSMF1; PTBP2; PTCH1; PTCH2; PTCHD4; PTGFRN; PTH1R; PTHLH; PTK7; PTMA; PTMS; PTOV1.
LEF1 controls expression of PTP4A1; PTPDC1; PTPN1; PTPN21; PTPN4; PTPN7; PTPRG; PTPRJ; PTPRO; PTPRT; PUM3; PURA; PUS10; PXK; PYGO1; PYGO2; PYM1; QRFP; R3HDML; RAB10; RAB11A; RAB15; RAB22A; RAB24; RAB30.
LEF1 controls expression of RAB32; RAB33A; RAB43; RAB5C; RAB6A; RAB7A; RAB8B; RABGAP1L; RABL6; RAC2; RALGDS; RALGPS2; RANBP10; RANBP9; RAP1B; RAP2A; RAP2C; RAPH1; RARA; RARB; RARG; RASAL1; RASAL2; RASGEF1B; RASGRP3.
LEF1 controls expression of RASL11B; RASSF2; RB1CC1; RBBP6; RBFOX1; RBFOX2; RBKS; RBM14; RBM24; RBM39; RBM41; RBM42; RBM4B; RBM5; RBM6; RBMS1; RBMS3; RBMX; RBP2; RBPJ; RBPMS; RCN1; RCN2; RCOR1; RCOR2.
LEF1 controls expression of RDH8; RECK; REEP1; REEP3; REEP6; RELCH; REM2; RERE; RESF1; REST; RET; RFLNB; RFTN2; RFX3; RFX4; RGL1; RGMA; RGN; RGS12; RGS13; RGS3; RGS8; RGS9; RHEBL1; RHOB.
LEF1 controls expression of RHOBTB1; RHOBTB3; RHOQ; RHOXF2; RIMKLA; RIMOC1; RIMS4; RIN2; RINT1; RIPK4; RIT1; RLBP1; RMI1; RND3; RNF11; RNF122; RNF138; RNF14; RNF145; RNF152; RNF19B; RNF2; RNF213; RNF220; RNF38.
LEF1 controls expression of RNF39; RNF4; RNF43; RNF44; RNF5; RNMT; ROBO1; ROBO4; ROCK2; ROGDI; ROR1; RORA; RORB; RPA2; RPL23A; RPL27A; RPL34; RPL34-DT; RPL41; RPLP0; RPP21; RPRD1B; RPS15A; RPUSD4; RRAGB.
LEF1 controls expression of RRAGD; RRBP1; RRH; RRM1; RRM2B; RSBN1; RSF1; RSPRY1; RSRC1; RTF1; RTF2; RTKN; RTKN2; RTL10; RTN1; RTN2; RTN3; RTN4; RTN4R; RTN4RL2; RTP1; RTP3; RUNX1; RUNX1T1; RUNX3.
LEF1 controls expression of RXFP2; RYBP; RYR3; S100A3; S100PBP; S1PR2; SACM1L; SALL1; SALL2; SALL3; SAMD10; SAMD7; SANBR; SAP30; SAPCD2; SARM1; SATB1; SBSN; SBSPON; SCAF4; SCAMP3; SCAND1; SCD; SCG2; SCG3.
LEF1 controls expression of SCGB3A1; SCGB3A2; SCLT1; SCML1; SCML2; SCN2B; SCN3A; SCNM1; SCP2D1; SCRG1; SCRT2; SCUBE1; SCUBE2; SCUBE3; SDC1; SDCCAG8; SDHC; SEC14L2; SEC24B; SEC31A; SEC61A1; SEC62; SEC63; SEL1L3; SELENOI.
LEF1 controls expression of SEMA3A; SEMA3F; SEMA4B; SEMA4C; SEMA4G; SEMA5B; SEMA6A; SEMA6C; SEMA6D; SEMA7A; SENP1; SEPTIN3; SEPTIN4; SERINC2; SERPINC1; SERPINI1; SERTAD4; SESN3; SESTD1; SET; SETBP1; SETD2; SEZ6; SEZ6L2; SF1.
LEF1 controls expression of SF3B1; SF3B4; SFN; SFPQ; SFRP2; SFTPD; SFXN2; SGCD; SGIP1; SGK3; SGTB; SH2D1A; SH2D4B; SH3BGR; SH3BGRL; SH3BP5; SH3D21; SH3RF2; SH3TC2; SHC3; SHH; SHISA4; SHOX2; SIPA1; SIT1.
LEF1 controls expression of SIX1; SIX3; SIX4; SIX5; SKA2; SKAP1; SKAP2; SKIDA1; SKIL; SKP1; SLAIN1; SLC10A6; SLC10A7; SLC12A8; SLC13A2; SLC13A5; SLC14A1; SLC16A1; SLC16A8; SLC16A9; SLC17A2; SLC17A6; SLC22A12; SLC22A13; SLC22A23.
LEF1 controls expression of SLC22A8; SLC23A3; SLC24A1; SLC24A4; SLC25A10; SLC25A22; SLC25A28; SLC25A51; SLC26A3; SLC26A6; SLC26A9; SLC27A4; SLC2A12; SLC2A6; SLC30A3; SLC30A7; SLC32A1; SLC34A3; SLC35B1; SLC38A1; SLC38A2; SLC38A4; SLC38A5; SLC38A6; SLC38A7.
LEF1 controls expression of SLC39A8; SLC43A3; SLC44A1; SLC44A3; SLC4A1; SLC4A2; SLC4A4; SLC5A3; SLC6A1; SLC6A14; SLC6A4; SLC6A5; SLC6A9; SLC7A11; SLC7A7; SLC7A8; SLCO5A1; SLIT3; SLITRK1; SLITRK2; SLITRK4; SLITRK5; SLN; SMAD1; SMAD2.
LEF1 controls expression of SMAD6; SMARCA1; SMARCA2; SMARCA4; SMARCAD1; SMARCC1; SMARCC2; SMARCE1; SMC2; SMC5; SMG7; SMIM29; SMO; SMOX; SMPD3; SMPX; SMYD2; SNAP25; SNCAIP; SNCG; SNN; SNORC; SNRPA; SNTG1; SNX1.
LEF1 controls expression of SNX17; SNX18; SOAT1; SOAT2; SOBP; SOCS2; SORBS1; SORBS2; SORCS1; SORD; SORT1; SOS1; SOSTDC1; SOX10; SOX11; SOX14; SOX2; SOX21; SOX5; SOX6; SP4; SP8; SPAG9; SPATA20; SPATA31E1.
LEF1 controls expression of SPATA32; SPATS2; SPIN2A; SPINK5; SPMIP5; SPMIP6; SPO11; SPOCK2; SPOP; SPPL3; SPRY2; SPRY4; SPSB2; SPTAN1; SPTLC3; SREBF2; SREK1; SRGAP2; SRPX; SRSF2; SRSF3; SRSF5; SRSF7; SS18; SSBP3.
LEF1 controls expression of SSH2; SSR4; ST18; ST3GAL2; ST6GAL1; ST6GALNAC5; ST7; ST8SIA1; ST8SIA2; ST8SIA3; STAC2; STAG1; STAG2; STARD13; STAT3; STAT5B; STC1; STC2; STEAP1; STEAP2; STIM2; STK10; STK38L; STK40; STMN1.
LEF1 controls expression of STMN2; STMN3; STMN4; STRA6; STX11; STX1A; STX5; STXBP4; SUCLG1; SUCNR1; SUFU; SULF1; SULT2A1; SUN2; SUOX; SUSD2; SUSD6; SUZ12; SVIL; SWT1; SYCP1; SYNCRIP; SYNE2; SYNGR1; SYNPO2L.
LEF1 controls expression of SYNPR; SYT11; SYT13; SYT4; SYT6; SYTL1; SYTL2; TAB3; TACC2; TACSTD2; TAF1; TAF10; TAF8; TAFA1; TAFAZZIN; TAGAP; TAGLN3; TAL1; TAOK3; TARS2; TAS2R3; TAS2R5; TASOR; TAT; TAX1BP3.
LEF1 controls expression of TBATA; TBC1D16; TBC1D8; TBC1D8B; TBCC; TBL1XR1; TBPL1; TBR1; TBX21; TBX3; TBXAS1; TBXT [PMID 10617567, 10704849, 17068183, 18042803, 18550259, 18729794 and 4 more]; TCAP; TCEANC2; TCERG1; TCERG1L; TCF12; TCF15; TCF21; TCF4; TCF7; TCF7L1; TCF7L2; TCOF1; TDG.
LEF1 controls expression of TDRD10; TEAD1; TEAD2; TECTA; TEF; TENM1; TENT4B; TES; TET2; TEX12; TEX2; TEX55; TF; TFAP2A; TFAP4; TFCP2; TFDP2; TFEB; TGFB2; TGFBR1; TGIF1; TGIF2; TGM1; THAP10; THAP11.
LEF1 controls expression of THAP12; THBS3; THPO; THSD1; TIA1; TIAL1; TIAM1; TIGD2; TIMM10; TIMM10B; TIMM23; TLCD5; TLE1; TLE3; TLE4; TLK1; TLK2; TLL2; TLNRD1; TLR7; TLR8; TM2D2; TMCC1; TMED2; TMED5.
LEF1 controls expression of TMEFF1; TMEM108; TMEM109; TMEM117; TMEM131L; TMEM139; TMEM141; TMEM147; TMEM156; TMEM158; TMEM164; TMEM178A; TMEM179; TMEM182; TMEM187; TMEM196; TMEM214; TMEM229B; TMEM255A; TMEM256; TMEM35A; TMEM38B; TMEM39A; TMEM47; TMEM51.
LEF1 controls expression of TMEM51-AS1; TMEM52B; TMEM59; TMEM62; TMEM67; TMEM71; TMEM74B; TMEM8B; TMEM9; TMIGD1; TMOD2; TMSB4X; TMSB4XP1; TMSB4XP4; TMSB4XP6; TMSB4XP8; TMUB2; TNFAIP1; TNFRSF17; TNFRSF19; TNFRSF21; TNFSF13B; TNIP3; TNKS; TNKS2.
LEF1 controls expression of TNMD; TNNC1; TNNT3; TNRC6A; TNXB; TOB1; TONSL; TOP1; TOR1A; TOX2; TP53; TP53BP1; TP53INP2; TP63; TPM1; TPM3; TRA2A; TRAF4; TRIAP1; TRIB1; TRIB2; TRIM2; TRIM24; TRIM27; TRIM29.
LEF1 controls expression of TRIM3; TRIM33; TRIM46; TRIM9; TRIML1; TRIML2; TRMT1L; TRPC4; TRPC4AP; TRPC5; TRPM1; TRPV4; TSC22D1; TSC22D3; TSEN54; TSG101; TSGA10; TSHZ2; TSHZ3; TSKU; TSPAN12; TSPAN13; TSPAN2; TSPAN5; TSPAN6.
LEF1 controls expression of TSPAN7; TSR1; TSSK6; TTC28; TTC29; TTC39C; TTC8; TTI1; TTN; TTYH2; TUBA1A; TUBB; TUBB2B; TUBB4A; TXLNG; TXNRD1; UAP1; UBALD2; UBAP2L; UBE2A; UBE2D1; UBE2D3; UBE2E2; UBE2E3; UBE2F.
LEF1 controls expression of UBE2H; UBE2I; UBE2K; UBE2O; UBE2R2; UBE2U; UBE2Z; UBE3A; UBE4B; UBQLN1; UBR3; UBR5; UBTF; UBXN8; UCHL1; UCHL3; UCK2; UCKL1; UCMA; UCP2; UHRF1; UHRF2; UNC119; UPRT; UQCRFS1.
LEF1 controls expression of URGCP; URI1; USF1; USH1C; USO1; USP2; USP3; USP31; USP32; USP34; USP49; USP54; UST; UTP23; UTP25; UTY; VAMP2; VANGL1; VARS2; VASH1; VAT1; VAV2; VAX1; VCAN; VCPKMT.
LEF1 controls expression of VEZF1; VGLL4; VIM; VIP; VIS1; VIT; VKORC1L1; VNN1; VPS37A; VPS50; VPS72; VSNL1; VSTM2L; VTA1; VWA2; VWA3B; VWA7; VXN; WASF1; WASF2; WBP1; WBP1L; WBP2NL; WBP4; WDFY3.
LEF1 controls expression of WDR1; WDR11; WDR3; WDR35; WDR47; WDR5; WDR81; WEE1; WFDC2; WFDC3; WFIKKN2; WIPI1; WNK1; WNK2; WNK4; WNT10B; WNT11; WNT2; WNT3; WNT3A; WNT6; WNT7A; WNT8A; WNT8B; WNT9A.
LEF1 controls expression of WRAP53; WSB2; WWP2; XCL2; XCR1; XK; XKRX; XPO7; XPR1; XRCC2; XRCC5; XRCC6; XRN2; YARS1; YBX1; YBX2; YPEL1; YPEL3; YPEL4; YPEL5; YTHDF2; YWHAE; YWHAG; YWHAH; YWHAQ.
LEF1 controls expression of YWHAZ; ZBTB12; ZBTB16; ZBTB17; ZBTB18; ZBTB20; ZBTB32; ZBTB33; ZBTB4; ZBTB41; ZBTB45; ZC2HC1A; ZC2HC1C; ZC3H10; ZC3H11A; ZC3H18-AS1; ZC3H6; ZC4H2; ZCCHC24; ZCWPW1; ZDHHC13; ZDHHC14; ZDHHC2; ZDHHC5; ZDHHC8BP.
LEF1 controls expression of ZEB2; ZFAND4; ZFAND5; ZFHX3; ZFP36L1; ZFP91; ZFPM1; ZFPM2; ZFYVE1; ZFYVE9; ZHX2; ZIC1; ZIC3; ZIC4; ZIC5; ZMAT4; ZMIZ1; ZNF184; ZNF277; ZNF280C; ZNF286A; ZNF3; ZNF32; ZNF362; ZNF385A.
LEF1 controls expression of ZNF462; ZNF48; ZNF485; ZNF488; ZNF496; ZNF521; ZNF524; ZNF532; ZNF565; ZNF569; ZNF583; ZNF597; ZNF644; ZNF646; ZNF664; ZNF668; ZNF703; ZNF710; ZNF711; ZNF775; ZNF8; ZPBP2; ZSCAN12; ZSCAN2; ZZEF1.
LEF1 has its expression controlled by ARNT; EGR1; EGR4; ELK1; FOXC1; FOXD1; FOXN1; MAX; MAZ; MYC; MYOD1; NF1; PBX1; REPIN1; TAL1; TCF3; TCF4; ZIC1.